NGLY1 (Homo sapiens): relations recorded in curated interaction databases

NGLY1 interacts with ACBD5 (BioGRID) [PMID 34079125]; ACP5 (BioGRID) [PMID 27432908]; AMIGO1 (BioGRID) [PMID 33961781]; APP (BioGRID) [PMID 21832049]; ASIC4 (BioGRID) [PMID 33961781]; ATXN3 (BioGRID) [PMID 30455355]; B3GNT3 (BioGRID) [PMID 33961781]; B4GALT4 (IntAct/BioGRID) [PMID 26186194, 28514442, 33961781]; BICRAL (IntAct/BioGRID) [PMID 32296183]; BOC (BioGRID) [PMID 33961781]; CD79A (BioGRID) [PMID 33961781]; CEACAM8 (BioGRID) [PMID 33961781]; CER1 (BioGRID) [PMID 33961781]; CRLF1 (BioGRID) [PMID 33961781]; CST9L (BioGRID) [PMID 33961781]; DERL1 (BioGRID) [PMID 16055502]; EFNA2 (BioGRID) [PMID 33961781]; EGFR (BioGRID) [PMID 24797263, 25754235]; ETV6 (BioGRID) [PMID 32296183]; FAF1 (BioGRID) [PMID 16807242, 28443643]; FBXO6 (BioGRID) [PMID 22268729]; FMR1 (IntAct) [PMID 31413325]; FOXP1 (BioGRID) [PMID 32296183]; GUCD1 (IntAct/BioGRID) [PMID 25416956, 31515488, 32296183]; GXYLT1 (BioGRID) [PMID 33961781].
NGLY1 interacts with HSPA1A (BioGRID) [PMID 32687490]; HSPA1B (BioGRID) [PMID 32687490]; HSPA7 (BioGRID) [PMID 32687490]; ICAM4 (BioGRID) [PMID 33961781]; IFI30 (BioGRID) [PMID 33961781]; LINGO1 (IntAct/BioGRID) [PMID 28514442, 33961781]; LIPF (BioGRID) [PMID 33961781]; MEN1 (BioGRID) [PMID 23508102]; NAGPA (IntAct/BioGRID) [PMID 28514442, 33961781]; NPAS2 (IntAct/BioGRID) [PMID 32296183]; NPTX1 (BioGRID) [PMID 33961781]; NSFL1C (BioGRID) [PMID 16807242]; OIT3 (BioGRID) [PMID 33961781]; PAX5 (IntAct/BioGRID) [PMID 32296183]; PAX6 (IntAct/BioGRID) [PMID 32296183]; PLEKHA4 (BioGRID) [PMID 31091453]; PRTN3 (BioGRID) [PMID 33961781]; PSG1 (BioGRID) [PMID 33961781]; PTPRH (BioGRID) [PMID 28675297]; PTPRO (BioGRID) [PMID 27432908, 28675297]; RAD23A (IntAct/BioGRID) [PMID 22575648, 25416956, 31515488, 32296183]; RAD23B (IntAct/BioGRID/HPRD) [PMID 11562482, 22119785, 22575648, 25416956, 26344197, 28514442 and 3 more]; RTN4R (BioGRID) [PMID 33961781]; SDC3 (BioGRID) [PMID 28675297]; SGSH (BioGRID) [PMID 33961781].
NGLY1 interacts with SRPK2 (IntAct/BioGRID) [PMID 23602568]; TCF12 (IntAct/BioGRID) [PMID 32296183]; TGOLN2 (BioGRID) [PMID 35696571]; TMEM25 (IntAct/BioGRID) [PMID 26186194, 28514442, 33961781]; TMPRSS11B (BioGRID) [PMID 34709727]; TMPRSS2 (BioGRID) [PMID 34709727]; TMPRSS4 (BioGRID) [PMID 34709727]; TRAFD1 (IntAct/BioGRID) [PMID 25416956, 31515488, 32296183]; TRIM54 (IntAct/BioGRID) [PMID 25416956, 31515488, 32296183]; TSHR (BioGRID) [PMID 33961781]; UBQLN1 (IntAct/BioGRID) [PMID 25416956, 31515488, 32296183]; UBQLN2 (BioGRID) [PMID 33277362]; UBXN2B (IntAct/BioGRID) [PMID 25416956, 31515488, 32296183]; VCP (IntAct/BioGRID) [PMID 15362974, 16807242, 20414249, 22119785, 29540532, 35271311]; VMAC (IntAct/BioGRID) [PMID 32296183]; VTCN1 (BioGRID) [PMID 32938586]; ZNF521 (BioGRID) [PMID 32296183].